# Cep97

Organism: Mus musculus
Source: miEAA, NPInter mature

microRNAs (4):
- mmu-miR-1190
- mmu-miR-128-3p
- mmu-miR-216b-5p
- mmu-miR-742-3p
